# Joint contracture of the 5th finger

Organism: Homo sapiens
Source: Human Phenotype Ontology gene annotations

Chronic loss of joint motion in the 5th finger due to structural changes in non-bony tissue. The term camptodactyly of the 5th finger is used if the distal and/or proximal interphalangeal joints are affected.

Genes with this phenotype in their diseases (10):
- AUTS2 (activator of transcription and developmental regulator AUTS2): Autism spectrum disorder due to AUTS2 deficiency (ORPHA:352490, occasional)
- CTCF (CCCTC-binding factor): CTCF-related neurodevelopmental disorder (ORPHA:363611, occasional)
- FBXW11 (F-box and WD repeat domain containing 11): neurodevelopmental, jaw, eye, and digital syndrome (OMIM:618914, 1/7)
- GJA1 (gap junction protein alpha 1): oculodentodigital dysplasia (OMIM:164200, 15/18)
- JARID2 (jumonji and AT-rich interaction domain containing 2): developmental delay with variable intellectual disability and dysmorphic facies (OMIM:620098, 1/16)
- KMT2B (lysine methyltransferase 2B): intellectual developmental disorder, autosomal dominant 68 (OMIM:619934, 5/9)
- PYROXD1 (pyridine nucleotide-disulphide oxidoreductase domain 1): myofibrillar myopathy 8 (OMIM:617258, 2/9)
- SLC29A3 (solute carrier family 29 member 3): H syndrome (OMIM:602782, 2/2)
- TMEM218 (transmembrane protein 218): Joubert syndrome 39 (OMIM:619562, 2/4)
- ZDHHC9 (zDHHC palmitoyltransferase 9): intellectual developmental disorder, X-linked, syndromic, Raymond type (OMIM:300799)

Further genes annotated to more specific terms (6):
- ARPC4 (actin related protein 2/3 complex subunit 4)
- GNPNAT1 (glucosamine-phosphate N-acetyltransferase 1)
- HOXD13 (homeobox D13)
- KDM5B (lysine demethylase 5B)
- LIFR (LIF receptor subunit alpha)
- PIGL (phosphatidylinositol glycan anchor biosynthesis class L)

Identifier: HP:0009183
Parent terms: is a Abnormal 5th finger morphology; is a Flexion contracture of finger
Child terms with annotated genes: Contracture of the proximal interphalangeal joint of the 5th finger (6)
